MP:0003229 abnormal vitelline vasculature morphology
Mus musculus, Enrichr library MGI Mammalian Phenotype 2017

Set type: genes associated with a phenotype

Genes (117):
- Abi1 (abl interactor 1)
- Acvrl1 (activin A receptor, type II-like 1)
- Adam10 (a disintegrin and metallopeptidase domain 10)
- Adm (adrenomedullin)
- Aggf1 (angiogenic factor with G patch and FHA domains 1)
- Aip (aryl-hydrocarbon receptor-interacting protein)
- Aldh1a2 (aldehyde dehydrogenase family 1, subfamily A2)
- Amot (angiomotin)
- Angpt1 (angiopoietin 1)
- Aph1a (aph1 homolog A, gamma secretase subunit)
- Arap3 (ArfGAP with RhoGAP domain, ankyrin repeat and PH domain 3)
- Atp7a (ATPase, copper transporting, alpha polypeptide)
- Braf (B-Raf proto-oncogene, serine/threonine kinase)
- Capns1 (calpain, small subunit 1)
- Ccm2 (cerebral cavernous malformation 2)
- Ccnf (cyclin F)
- Cdh2 (cadherin 2)
- Cdh5 (cadherin 5)
- Crb2 (crumbs family member 2)
- Cubn (cubilin)
- Dlc1 (deleted in liver cancer 1)
- Dll4 (delta like canonical Notch ligand 4)
- Dot1l (DOT1 like histone lysine methyltransferase)
- Efnb2 (ephrin B2)
- Elp1 (elongator complex protein 1)
- Eng (endoglin)
- Enpp2 (ectonucleotide pyrophosphatase/phosphodiesterase 2)
- Ep300 (E1A binding protein p300)
- Epas1 (endothelial PAS domain protein 1)
- Erbb2 (erb-b2 receptor tyrosine kinase 2)
- Erf (Ets2 repressor factor)
- F2 (coagulation factor II)
- F2r (coagulation factor II thrombin receptor)
- F3 (coagulation factor III, tissue factor)
- Fbxw7as1 (F-box and WD-40 domain protein 7 antisense transcript 1)
- Fgfrl1 (fibroblast growth factor receptor-like 1)
- Fhod3 (formin homology 2 domain containing 3)
- Flt1 (FMS-like tyrosine kinase 1)
- Fn1 (fibronectin 1)
- Fosl1 (fos-like antigen 1)
- Foxo1 (forkhead box O1)
- Gna13 (guanine nucleotide binding protein, alpha 13)
- Gtf2ird1 (general transcription factor II I repeat domain-containing 1)
- Hira (histone cell cycle regulator)
- Hus1 (HUS1 checkpoint clamp component)
- Ihh (Indian hedgehog)
- Itga5 (integrin alpha 5 (fibronectin receptor alpha))
- Itgav (integrin alpha V)
- Itgb8 (integrin beta 8)
- Jag1 (jagged 1)
- Kat2a (K(lysine) acetyltransferase 2A)
- Kctd10 (potassium channel tetramerisation domain containing 10)
- Klf6 (Kruppel-like transcription factor 6)
- Lemd3 (LEM domain containing 3)
- Map3k7 (mitogen-activated protein kinase kinase kinase 7)
- Mapk7 (mitogen-activated protein kinase 7)
- Mecom (MDS1 and EVI1 complex locus)
- Mib1 (MIB E3 ubiquitin protein ligase 1)
- Mlst8 (MTOR associated protein, LST8 homolog (S. cerevisiae))
- Mpi (mannose phosphate isomerase)
- Myh9 (myosin, heavy polypeptide 9, non-muscle)
- Ncoa6 (nuclear receptor coactivator 6)
- Ncstn (nicastrin)
- Nkx2-5 (NK2 homeobox 5)
- Npm1 (nucleophosmin 1)
- Numb (NUMB endocytic adaptor protein)
- Ovol2 (ovo like zinc finger 2)
- Palb2 (partner and localizer of BRCA2)
- Pam (peptidylglycine alpha-amidating monooxygenase)
- Parva (parvin, alpha)
- Paxip1 (PAX interacting (with transcription-activation domain) protein 1)
- Pdgfra (platelet derived growth factor receptor, alpha polypeptide)
- Piezo1 (piezo-type mechanosensitive ion channel component 1)
- Pik3ca (phosphatidylinositol-4,5-bisphosphate 3-kinase catalytic subunit alpha)
- Plpp3 (phospholipid phosphatase 3)
- Pofut1 (protein O-fucosyltransferase 1)
- Poglut1 (protein O-glucosyltransferase 1)
- Prdm6 (PR domain containing 6)
- Pros1 (protein S (alpha))
- Ptk2 (PTK2 protein tyrosine kinase 2)
- Ptpn12 (protein tyrosine phosphatase, non-receptor type 12)
- Ptprb (protein tyrosine phosphatase receptor type B)
- Ptprj (protein tyrosine phosphatase receptor type J)
- Qki (quaking, KH domain containing RNA binding)
- Rasa1 (RAS p21 protein activator 1)
- Rasip1 (Ras interacting protein 1)
- Rev3l (REV3 like, DNA directed polymerase zeta catalytic subunit)
- Rgcc (regulator of cell cycle)
- Ripk3 (receptor-interacting serine-threonine kinase 3)
- Rnf7 (ring finger protein 7)
- Rpl38 (ribosomal protein L38)
- Rspo3 (R-spondin 3)
- Senp1 (SUMO1/sentrin specific peptidase 1)
- Setd2 (SET domain containing 2)
- Shc1 (src homology 2 domain-containing transforming protein C1)
- Slc20a1 (solute carrier family 20, member 1)
- Slc8a1 (solute carrier family 8 (sodium/calcium exchanger), member 1)
- Smad5 (SMAD family member 5)
- Smo (smoothened, frizzled class receptor)
- Sptbn1 (spectrin beta, non-erythrocytic 1)
- Stk11 (serine/threonine kinase 11)
- Supt20 (SPT20 SAGA complex component)
- Syna (syncytin a)
- Tbx3 (T-box 3)
- Tek (TEK receptor tyrosine kinase)
- Tgfb1 (transforming growth factor, beta 1)
- Tgfbr2 (transforming growth factor, beta receptor II)
- Tjp1 (tight junction protein 1)
- Tmem100 (transmembrane protein 100)
- Ubr4 (ubiquitin protein ligase E3 component n-recognin 4)
- Vegfa (vascular endothelial growth factor A)
- Wnk1 (WNK lysine deficient protein kinase 1)
- Zfp148 (zinc finger protein 148)
- Zfp36l1 (zinc finger protein 36, C3H type-like 1)
- Zfp568 (zinc finger protein 568)
- Zfpm1 (zinc finger protein, multitype 1)
- Zmiz1 (zinc finger, MIZ-type containing 1)
